mushroom body calyx
Drosophila melanogaster, FlyBase phenotype annotations (phenotypic class, or the anatomical structure affected)

A synaptic neuropil domain containing dendrites of Kenyon cells and receiving sensory interneuron afferents, mainly from the antennal lobes (Ito et al., 2014; Saumweber et al., 2018). It is located on the posterior side of the brain, close to the cortex where the cell bodies of the Kenyon cells are located (Lee et al., 1999; Saumweber et al., 2018). The peduncle extends anteriorly from the calyx to the base of the lobes (Ito et al., 2014; Saumweber et al., 2018).

Identifier: FBbt:00003685
Synonyms: CA; calyx of corpora pedunculata; calyx of mushroom body
Parent terms: is a synaptic neuropil domain; is a mushroom body neuropil subdivision
Child terms with annotated genes: calyx of larval mushroom body (8); calyx of adult mushroom body (23)

Genes whose perturbation gives this phenotype (1):
- Dscam1 (Down syndrome cell adhesion molecule 1): Dscam1<18> PMID:17581959

Further genes annotated to more specific terms (25):
- amn (amnesiac)
- Atg1 (Autophagy-related 1)
- CkIIbeta (Casein kinase II beta subunit)
- cxb (calyx bulging)
- eas (easily shocked)
- ebo (ellipsoid body open)
- ey (eyeless)
- Fas2 (Fasciclin 2)
- futsch (futsch)
- inc (insomniac)
- Klc (Kinesin light chain)
- mbd (mushroom body deranged)
- mbm (mushroom body miniature)
- mbmC (mushroom body miniature C)
- mbr (mushroom bodies reduced)
- mbt (mushroom bodies tiny)
- Mcm3 (Minichromosome maintenance 3)
- mud (mushroom body defect)
- Nrg (Neuroglian)
- Pen (Pendulin)
- Prosap (prosap)
- qvr (quiver)
- rut (rutabaga)
- shot (short stop)
- stan (starry night)
